Organism: Canis lupus familiaris
Source: Gene Ontology annotations
Aspect: biological process
Evidence codes: IBA biological aspect of ancestor; IEA electronic annotation

Genes annotated directly (2):
- ACE (angiotensin I converting enzyme): involved in, IBA; IEA
- AVP (arginine vasopressin): involved in, IBA

GO term: positive regulation of systemic arterial blood pressure
The process that increases the force with which blood travels through the systemic arterial circulatory system.
Identifier: GO:0003084
Parent terms: is a positive regulation of blood pressure; part of regulation of systemic arterial blood pressure
